KHSRP (KH-type splicing regulatory protein)
Homo sapiens, TransmiR v3, literature

Regulated microRNAs, direction not stated (3):
- hsa-let-7: PMID 23142982
- hsa-let-7b: PMID 22844247
- hsa-let-7c: PMID 22844247
